Organism: Homo sapiens
Source: Enrichr library Virus-Host PPI P-HIPSTer 2020
Set type: human proteins that interact, or are predicted to interact, with a virus or viral protein
Resource: http://phipster.org/

Genes (394):
DGKI, DZANK1, CAMTA1, PPP1R12C, PPP1R16B, ANKRD46, CDK11B, HSPA8, STAT3, MYO16, FN1, UBC, CDKN2B, AGAP4, EGFR, ANKRD28, TRPA1, ANKRD13C, ANKRD13B, ANKRD19P, YWHAQ, ANKRD30B, CDK1, POTEB, ASB10,
ANKHD1, TUBB3, ANKRD36B, NFKBIL1, TRANK1, DAPK1, CCDC144BP, LRRK2, POTEM, GABPB2, PSMD10, CCDC144A, YWHAZ, ANKRD20A3P, PRKCQ, AGAP7P, ANKRD2, PRKACB, ANKRD31, ASB4, ASZ1, MPHOSPH8, POTEB2, CDK2, PRKACA,
ANKDD1A, ASB8, CDK11A, CDK6, ANKRD62, ANKMY1, FANK1, PPP1R12B, GABPB1, ASB12, ANKRD20A8P, BRCA1, ARL2, ASB11, RB1, ASB6, ANKRD10, TONSL, POTED, KANK2, PSMC1, TANC1, NFKB2, BAG3, CASP8,
PLA2G6, GRK5, NFKBIE, ANKLE1, PPP2CA, ERBB2, CLK4, PPP1CA, ABTB3, ANKRD55, CSNK1D, ANKIB1, ANKRD20A4P, ASB16, POTEE, MAPK1, Q5T2P9, ANKMY2, RBPJ, TRPC4, ANKS3, AKT1, CSNK1E, ANKRD36, ANKRD29,
ERBB3, ZNF185, ANKZF1, NOTCH3, ASB2, PXN, PPP1R27, ANKRD30BL, ANKRD1, ANKRD33, ABTB1, ANKRD16, OSTF1, EZR, DCLK3, TUBA3E, ANKEF1, TUBA1A, ASAP2, CASKIN1, POTEI, NFKBIB, APP, MAPK14, POTEH,
CDKN2A, TUBB4A, ASB15, NUDT12, CASP3, CLPB, ASAP3, STK25, KANK4, ANKRD52, PSKH1, MIB2, TEX14, ANKRD61, RELA, Q5SRD3, LIMS2, GLS2, HIPK2, ANKRD26, TNIK, ANKRD18B, ANKRD20A5P, ANKRD6, PDPK2P,
ANKRD20A2P, GRK2, PAK2, TNKS, CTTNBP2, CASP4, DGKZ, CDK5, WTIP, ACAP1, PRKAA1, SOWAHD, SUMO1, TRPC5, ANKRD66, BCOR, ANKRD13A, STAT1, POTEJ, ANKRD18A, IBTK, PPP1R16A, ANKRD11, SRPK2, INVS,
ANKRD54, TRPV5, ANKRD35, USH1G, MSN, CASP7, TAP2, CDKL1, YWHAG, ETS1, KANK3, NOTCH1, TRPC6, ANKAR, TANC2, POTEF, PRKG2, ASB18, TUBA1C, SOWAHC, HSPA5, PPP1R12A, TUBA1B, NOTCH4, ANKRD44,
ACAP3, SOWAHA, PSMD4, PPP1R13B, ANKRD33B, PPP1CC, POTEG, PRKCD, PPP1CB, KANK1, SLF1, MAP4K1, ANKRD30A, RAB23, TRIB3, CLIP3, POTEC, EHMT1, ANKRD17, BANK1, PRKY, PLK3, MIB1, FEM1B, GPANK1,
ANKRD65, BCL3, PLK1, CASP5, NRARP, ANKRD34C, AGAP11, BARD1, ASB3, TUBB8, PAK3, KIDINS220, TUBA3C, ASB1, AGAP5, TNKS2, AGAP3, ANKS1A, TUBA4A, TRPV6, RBL1, ESPNL, SHANK1, ANKRD42, CASKIN2,
ANKRD22, TP53, ANKRD26P1, ZDHHC17, CLIP4, ANKS1B, NEK6, A8MYG8, GSK3B, ANKRD7, PRICKLE1, AGAP1, YWHAB, ANKK1, ASB9, SIK3, ANK2, OSBPL1A, PRKACG, ZDHHC13, PRKCH, HIPK4, FEM1C, CALM1, NFKBID,
ANKRD36C, OTC, TRPC1, ANKRD20A1, TNNI3K, RAD23B, ILK, SUMO2, ANKRD60, ASPG, TUBB2A, ANKRD50, TUBB2B, ANKRD40, PHKG2, TP53BP2, DAPK3, RAI14, A8MQB9, PIM2, SF3A1, ANKLE2, TUBB6, CDK15, PHKG1,
TUBB1, ASB14, RIPK4, ANK3, SFN, KRIT1, BCORL1, CBL, FEM1A, ANKRD34B, ANKRD63, PKHD1, SRC, FHL2, ESPN, CSNK1A1, ANKRD49, POTEA, ANKS6, AURKA, AURKC, ANKFY1, NFKBIZ, ANKRD53, HACE1,
PEX10, ASB13, RNASEL, AGAP2, RBL2, GIT2, EP300, CASP2, TRPV2, NFKB1, DYRK1A, TRPC7, HSPA4, MINK1, CASP9, MAST4, ANKDD1B, ANKRD34A, CDK4, PNCK, ANKRD9, EHMT2, TUBB, SQSTM1, PRKG1,
ASB5, ANK1, ANKRA2, SNCAIP, RFXANK, PRICKLE2, YWHAH, PPP1R13L, MAPK8, ACAP2, TRIM28, GRB2, CAMTA2, ANKRD23, UBD, NFKBIA, TUBB4B, GLS, CLK1, CASP1, UACA, ANKS4B, HECTD1, ANKRD39, ANKRD37,
SHANK3, ERBB4, MAPK3, TUBA8, ANKRD24, MELK, RPS6KA1, PRKCI, NOTCH2, ABTB2, PRKCA, ASAP1, ANKFN1, CDKN2C, GRK1, YWHAE, ANKRD27, MTPN, ASB7

Set: Horsepox virus HSPV033b (Ankyrin repeats)
